# Deneddylases (DNED)

Organism: Drosophila melanogaster
Source: FlyBase gene groups

Cysteine-type deneddylases (CYS-DNED) (1):
- Den1 (Deneddylase 1)

Metallo-type deneddylases (M-DNED) (1):
CSN5

Identifier: FBgg0001780
Parent terms: subgroup of Ubiquitin-like protein peptidases (ULPP)
Child terms with annotated genes: Cysteine-type deneddylases (CYS-DNED) (1); Metallo-type deneddylases (M-DNED) (1)
